# Moderately reduced left ventricular ejection fraction

Organism: Homo sapiens
Source: Human Phenotype Ontology gene annotations

A medium reduction in the fraction of blood pumped from the left ventricle with each cardiac cycle, defined as a left ventricular ejection fraction of 30-39 percent.

Genes with this phenotype in their diseases (6):
- NRAP (nebulin related anchoring protein): dilated cardiomopathy 2N (OMIM:621595, 3/6)
- CRYAB (crystallin alpha B): dilated cardiomyopathy 1II (OMIM:615184, 1/1)
- MYZAP (myocardial zonula adherens protein): cardiomyopathy, dilated, 2K (OMIM:620894, 1/1)
- ALPK3 (alpha kinase 3): cardiomyopathy, familial hypertrophic 27 (OMIM:618052, 3/3)
- NEXN (nexilin F-actin binding protein): autosomal recessive dilated cardiomyopathy 2M (OMIM:621261, 1/1)
- EMD (emerin): dilated cardiomyopathy 3C (OMIM:301163, 3/3)

Identifier: HP:0012665
Synonyms: Moderately reduced ejection fraction
Parent terms: is a Reduced left ventricular ejection fraction
